Gene set: Vitamin K 3
Species: Homo sapiens
Database: Harmonizome dataset CTD Gene-Chemical Interactions
Link: http://ctdbase.org/detail.go?type=chem&acc=D024483
Set type: chemical
Association: gene-chemical associations by manual literature curation
Measurement: association by literature curation

Genes (76):
EPO, CDKN1A, NTRK1, ATF6, NFKB1, CASP2, F10, CASP3, MAP1LC3B, GGT1, KEAP1, AKR7A2, H2AX, GUCY1A1, NOX4, IL1B, BAX, DMD, APEX1, CBR1, NQO2, GCLC, EGFR, NOS3, CYBA,
TP53, CCL3, CTF1, NFE2L2, ESR1, CYP1A2, MAOB, IL6, RELA, CYP1A1, GPX1, DCXR, GUCY1B1, CBR3, CDKN1B, PARP1, IL1A, DDIT3, AOX1, MAPK8, OGG1, TNF, CAT, HSD3B1, NQO1,
CASP4, FHIT, SOD2, HSPA5, SOD1, CCL5, HIF1A, RCAN1, MAPK10, NCF1, ATG5, CASP6, PCNA, ALDH3B1, FTMT, MAPK1, NCF2, BCL2, TRPA1, CREB1, ACO1, NOX1, CASP9, KRT8, FTL,
MAPK3
